SAM50
Saccharomyces cerevisiae, Enrichr library PPI Hub Proteins

Set type: proteins that physically interact with the named protein or belong to its complex
Resource: http://amp.pharm.mssm.edu/X2K

Genes (137):
- CWC25 (U2-type spliceosomal complex subunit CWC25)
- YHB1 (flavohemoglobin)
- CHS7 (Chs7p)
- PDX1 (Pdx1p)
- GIP2 (Gip2p)
- GAL10 (bifunctional UDP-glucose 4-epimerase/aldose 1-epimerase)
- SRB7 (Srb7p)
- CYC1 (cytochrome c isoform 1)
- MOB1 (Mob1p)
- GPI1 (phosphatidylinositol N-acetylglucosaminyltransferase)
- IRE1 (bifunctional endoribonuclease/protein kinase IRE1)
- CLB2 (B-type cyclin CLB2)
- SHY1 (cytochrome oxidase assembly protein SHY1)
- SOK2 (Sok2p)
- CTK1 (cyclin-dependent serine/threonine protein kinase CTK1)
- CRC1 (carnitine:acyl carnitine antiporter)
- YGK3 (serine/threonine protein kinase YGK3)
- ORC2 (origin recognition complex subunit 2)
- SSE1 (adenyl-nucleotide exchange factor SSE1)
- SMD3 (mRNA splicing protein SMD3)
- MCM1 (transcription factor MCM1)
- BRE1 (E3 ubiquitin-protein ligase BRE1)
- JEM1 (Jem1p)
- ECM10 (Hsp70 family ATPase ECM10)
- GAL2 (galactose permease GAL2)
- DGK1 (diacylglycerol kinase)
- CPR4 (peptidylprolyl isomerase family protein CPR4)
- HIS3 (imidazoleglycerol-phosphate dehydratase HIS3)
- FMT1 (methionyl-tRNA formyltransferase)
- ORC6 (origin recognition complex subunit 6)
- MND2 (Mnd2p)
- MEC3 (Mec3p)
- TRM3 (tRNA (guanosine(18)-2'-O)-methyltransferase)
- IME4 (mRNA (N6-adenosine)-methyltransferase)
- FRE1 (ferric/cupric-chelate reductase)
- DCW1 (putative mannan endo-1,6-alpha-mannosidase)
- XBP1 (Xbp1p)
- ATG12 (Atg12p)
- MIR1 (Mir1p)
- CAB2 (phosphopantothenate--cysteine ligase CAB2)
- SIC1 (cyclin-dependent protein serine/threonine kinase inhibiting protein SIC1)
- AMS1 (alpha-mannosidase)
- PEX14 (Pex14p)
- JLP2 (Jlp2p)
- CNM67 (Cnm67p)
- FMP40 (Fmp40p)
- CAB3 (phosphopantothenoylcysteine decarboxylase complex subunit CAB3)
- SKI3 (SKI complex subunit tetratricopeptide repeat protein SKI3)
- PIN3 (Pin3p)
- PLC1 (phosphatidylinositol phospholipase C)
- ABM1 (Abm1p)
- TRM9 (tRNA (carboxymethyluridine(34)-5-O)-methyltransferase)
- MAD1 (coiled-coil domain-containing protein MAD1)
- CTL1 (polynucleotide 5'-phosphatase)
- SPO12 (Spo12p)
- LCD1 (Lcd1p)
- HSF1 (stress-responsive transcription factor HSF1)
- DDI1 (Ddi1p)
- GLC3 (1,4-alpha-glucan branching enzyme)
- CRD1 (cardiolipin synthase)
- CDC14 (phosphoprotein phosphatase CDC14)
- SNQ2 (ATP-binding cassette transporter SNQ2)
- HSL1 (protein kinase HSL1)
- SDC25 (pseudo)
- RRP9 (ribosomal RNA-processing protein RRP9)
- TPP1 (polynucleotide 3'-phosphatase)
- NOP13 (Nop13p)
- DSE3 (Dse3p)
- BRR2 (ATP-dependent RNA helicase BRR2)
- CLB6 (B-type cyclin CLB6)
- MBP1 (transcription factor MBP1)
- ATP15 (F1F0 ATP synthase subunit epsilon)
- ASM4 (FG-nucleoporin ASM4)
- APC5 (anaphase promoting complex subunit 5)
- NRD1 (Nrd1 complex RNA-binding subunit)
- ADH5 (alcohol dehydrogenase ADH5)
- SSA2 (Hsp70 family chaperone SSA2)
- RAX1 (Rax1p)
- PRK1 (serine/threonine protein kinase PRK1)
- STE20 (mitogen-activated protein kinase kinase kinase kinase STE20)
- SSA1 (Hsp70 family ATPase SSA1)
- SKM1 (putative serine/threonine protein kinase SKM1)
- GAL7 (UDP-glucose:hexose-1-phosphate uridylyltransferase)
- PPH22 (phosphoprotein phosphatase 2A catalytic subunit PPH22)
- SAM35 (SAM complex subunit SAM35)
- CCT6 (chaperonin-containing T-complex subunit CCT6)
- AFR1 (Afr1p)
- SUC2 (beta-fructofuranosidase SUC2)
- GPG1 (Gpg1p)
- GIN4 (protein kinase GIN4)
- YTM1 (Ytm1p)
- GAL1 (galactokinase)
- GAL83 (Gal83p)
- CLA4 (serine/threonine protein kinase CLA4)
- CBP2 (Cbp2p)
- BUB2 (Bub2p)
- RRP17 (rRNA-processing protein RRP17)
- NKP2 (Nkp2p)
- YSY6 (Ysy6p)
- MATA1
- LOC1 (Loc1p)
- DCP1 (Dcp1p)
- AUR1 (inositol phosphorylceramide synthase)
- ULP2 (SUMO protease ULP2)
- RTT101 (cullin RTT101)
- IPI3 (chromatin-binding/pre-rRNA-processing protein IPI3)
- PCL10 (Pcl10p)
- PCL7 (Pcl7p)
- LPP1 (phosphatidate phosphatase LPP1)
- APC11 (anaphase promoting complex subunit 11)
- KRE5 (Kre5p)
- ROG1 (putative lipase ROG1)
- APP1 (phosphatidate phosphatase APP1)
- HOC1 (alpha-1,6-mannosyltransferase)
- TRX3 (Trx3p)
- ASK10 (Ask10p)
- PPH21 (phosphoprotein phosphatase 2A catalytic subunit PPH21)
- CDC6 (AAA family ATPase CDC6)
- SLX5 (SUMO-targeted ubiquitin ligase complex subunit SLX5)
- RSC58 (Rsc58p)
- SKN1 (beta-glucan synthesis-associated protein SKN1)
- MNE1 (Mne1p)
- HNT3 (DNA 5'-adenosine monophosphate hydrolase)
- DMA2 (ubiquitin-conjugating protein DMA2)
- ATG32 (mitophagy protein ATG32)
- MNN2 (alpha-1,2-mannosyltransferase MNN2)
- COS111 (Cos111p)
- NEJ1 (Nej1p)
- CDC16 (anaphase promoting complex subunit CDC16)
- AFT1 (DNA-binding transcription factor AFT1)
- SSB1 (Hsp70 family ATPase SSB1)
- OPY2 (Opy2p)
- UBC7 (E2 ubiquitin-conjugating protein UBC7)
- RIP1 (ubiquinol--cytochrome-c reductase catalytic subunit RIP1)
- HSP60 (chaperone ATPase HSP60)
- CMK1 (calmodulin-dependent protein kinase CMK1)
- POG1 (Pog1p)
